# CTD-2199O4.3

Organism: Homo sapiens
Source: miEAA, NPInter mature

microRNAs (1):
hsa-miR-106a-3p
